orofaciodigital syndrome XX
Rattus norvegicus, Alliance of Genome Resources disease annotations

An orofaciodigital syndrome that is characterized by bilateral oral clefting, polydactyly/syndactyly, cerebral malformations, cardiac defects, anorectal anomalies, and shortening of the long bones that has material basis in homozygous or compound heterozygous mutation in the RAB34 gene on chromosome 17q11.

Identifier: DOID:0060962
Synonyms: OFD20; OROFACIODIGITAL SYNDROME 20
Parent terms: is a autosomal recessive disease; is a orofaciodigital syndrome
Evidence codes: IEA electronic annotation

Associated genes (1):
- Rab34 (RAB34, member RAS oncogene family): implicated via orthology, IEA based on RAB34 (Hsa)
